Organism: Homo sapiens
Source: Harmonizome dataset HMDB Metabolites of Enzymes
Set type: metabolite
Association: protein-metabolite associations by manual literature curation
Measurement: association by literature curation

Genes (34):
- MOGAT1 (monoacylglycerol O-acyltransferase 1)
- LPL (lipoprotein lipase)
- PNLIPRP2 (pancreatic lipase related protein 2 (gene/pseudogene))
- DGAT2 (diacylglycerol O-acyltransferase 2)
- CPT1A (carnitine palmitoyltransferase 1A)
- CETP (cholesteryl ester transfer protein)
- PNPLA4 (patatin like domain 4, phospholipase and triacylglycerol lipase)
- SLC27A1 (solute carrier family 27 member 1)
- PLB1 (phospholipase B1)
- APOA4 (apolipoprotein A4)
- APOC3 (apolipoprotein C3)
- MTTP (microsomal triglyceride transfer protein)
- APOE (apolipoprotein E)
- APOA1 (apolipoprotein A1)
- DGAT1 (diacylglycerol O-acyltransferase 1)
- LIPA (lipase A, lysosomal acid type)
- CPT1B (carnitine palmitoyltransferase 1B)
- PNLIP (pancreatic lipase)
- CEL (carboxyl ester lipase)
- MOGAT3 (monoacylglycerol O-acyltransferase 3)
- CES1 (carboxylesterase 1)
- MOGAT2 (monoacylglycerol O-acyltransferase 2)
- APOB (apolipoprotein B)
- APOA5 (apolipoprotein A5)
- CPT2 (carnitine palmitoyltransferase 2)
- LIPG (lipase G, endothelial type)
- LIPE (lipase E, hormone sensitive type)
- PNLIPRP1 (pancreatic lipase related protein 1)
- LIPF (lipase F, gastric type)
- CD36 (CD36 molecule (CD36 blood group))
- LIPC (lipase C, hepatic type)
- P4HB (prolyl 4-hydroxylase subunit beta)
- MGLL (monoglyceride lipase)
- PNPLA3 (patatin like domain 3, 1-acylglycerol-3-phosphate O-acyltransferase)

Gene list: TG(20:3(5Z,8Z,11Z)/20:1(11Z)/18:3(6Z,9Z,12Z))
Link: http://www.hmdb.ca/metabolites/HMDB51071
